decreased rate of grooming behavior
Drosophila melanogaster, FlyBase phenotype annotations (phenotypic class, or the anatomical structure affected)

Phenotype that is a decrease in any kind of rate (e.g. speed, frequency) of grooming behavior (GO:0007625). 'grooming behavior' is defined as: 'The specific behavior of an organism relating to grooming, cleaning and brushing to remove dirt and parasites.'.

Identifier: FBcv:0007546
Synonyms: reduced rate of grooming behavior
Parent terms: is a abnormal grooming behavior
Aspect: phenotypic class

Genes whose perturbation gives this phenotype (10):
- dnc (dunce): Pde4<dnc-1> PMID:8454205
- Fas3 (Fasciclin 3): Fas3<E25> PMID:8454205
- fout (fade out): fout<1> (recessive) PMID:8454205
- grdf: grdf<1> (recessive) PMID:8454205
- grunt: grunt<1> (recessive) PMID:8454205
- muc (midline uncoordinated): Dlat<muc-1> (recessive) PMID:8454205
- pyd (polychaetoid): pyd<1> PMID:8454205
- rut (rutabaga): Adcy1<rut-1> PMID:8454205
- shakB (shaking B): shakB<2> PMID:8454205
- usdy (unsteady): usdy<1> (recessive) PMID:8454205
